Gene set: PMC7186303-Data Sheet 1.DOCX-0-AATK AATK
Species: Homo sapiens
Database: Enrichr library Rummagene kinases
Study: PMC7186303
Set type: gene sets mined from supplementary tables of open-access papers
Resource: https://rummagene.com/

Genes (526):
LAMA5, CDH20, AVPR2, BBS9, BAZ1B, PTPN4, PAPPA2, CLVS2, OR2L8, KIAA0513, EIF5B, INPP5E, ANKS6, RAPSN, DHX58, ART5, SLC15A5, LRRIQ4, OR8H2, FAM90A15, CAPN2, FAS, NNMT, FGF23, SLC2A4,
FBXW4, APOBEC3B, JCAD, ABCC10, NBEA, MAP3K9, GRIA4, MAPKBP1, ZNF722, TSPAN8, SIM1, ADH1B, RBM12, PIGY, OR2V2, YY1AP1, GAPVD1, BBX, DYNC2I2, EVL, SYS1, TFDP1, LAMC1, ADAM19, DCHS2,
PRSS12, HEATR4, CLASP2, PCSK5, OR5AR1, ZNF506, RIN2, CLEC3A, PRKD1, CNTN1, TP53, FAM90A23, KSR1, PIEZO2, PLEC, EIF3B, PLAGL2, ABCA4, FAM90A2P, MTCP1, ANKRD10, CFAP74, FZD3, DMD, PITPNC1,
PHF3, PCLO, CLCA1, IGSF21, CDX2, BFSP1, SPTA1, KRT83, SLC28A2, TNS2, CAMSAP3, LRIT2, PLD1, CCNB3, MGAT4C, SLC25A2, PABPC3, ID3, ACSM2A, FGF14, ALDH2, PKD1L1, SYT3, REG3G, ADAM12,
SALL1, TACR3, SHANK1, IL20RA, HIRIP3, USH2A, LAMA2, DCAF13, CARD6, PRSS36, FRYL, DHX40, AKAP9, LDHD, ANKDD1A, HID1, FAM90A24, GSE1, SLC41A1, ATP2A3, GABRG1, FAT1, KRTAP4-5, RBM44, EFTUD2,
RBFOX1, APOBEC3H, LCN10, PCDH17, TTC5, COL5A2, ASNS, LRP1B, FAT4, DYRK3, BRK1, CDH18, SEL1L, DPYSL5, OR4A15, FAM90A9, PRRC2A, FRMD4A, ZNF709, CELSR3, CTTNBP2, FER1L6, MUC5B, HECW1, MSLN,
RTTN, ACSM2B, FUBP1, FAM90A18, CAND2, LGSN, VCAN, CARMIL1, SRRM4, SPHKAP, EPHA6, TTN, OR2L5, CGNL1, PRDM7, HDAC4, CSMD1, TUT4, PNLIP, AMFR, WDR90, CCDC149, APOBEC3F, GABPB2, TFAP2A,
TAL1, YLPM1, ESF1, DENND6A, MINDY2, CRISP1, ABCC12, APOB, TMEM248, MEGF6, ITGB8, MYO5C, GRIA3, FAM90A17, TMEM44, SH2D5, KRTAP4-11, GDPD3, COL20A1, LY75-CD302, MNS1, SVEP1, IP6K3, CPNE8, ANO8,
COL1A1, ADARB1, FGF16, RXRG, SIM2, GTF3C1, FAM222B, POF1B, GABRE, GPATCH8, PTPN6, STARD3, FGD5, HOXC9, IGF2BP2, NALF2, INSYN1, SRPX2, FMO3, USP5, HIPK2, XIRP2, GABRA5, SDCBP, LTBP1,
NRCAM, CCNB1, PARD6G, GRIN3B, LRFN5, ADAMTSL4, ZNF334, CRYGA, CORO2B, C1QTNF2, ALOX5, ACTRT2, GAPDHS, SLC51B, UQCC1, QSOX2, ZNF735, PKHD1L1, STAT5B, SPSB4, PAX8, OR2L2, GLUD2, CCDC38, IGFN1,
DST, ATP2B2, CADM1, TOX, ZNF710, ITGB2, SCNN1G, APOBEC3D, TAGLN2, ADCY7, MROH2B, SMPDL3A, RNF217, F11, MECOM, USF3, VPS37A, ANKRD46, GON4L, LRP2, MUC17, RADIL, DOK3, PTN, KCND2,
KRTAP4-3, FAM90A12, FAM90A14, PHF14, ADH1C, KIF3B, MLPH, ABCA9, ADH1A, CPS1, CWH43, MMP13, OR2L3, UNC5D, ZNF486, TLR4, OAT, CRLS1, OR8H1, GRM7, DNMT3A, FAM90A27P, RAB43, ETV4, KRT26,
GDF3, RIPK4, OSMR, TFDP3, MDGA2, FLNB, JAKMIP1, ANK3, NCAM1, GLUD1, NCAPG2, CHMP4C, CENPU, LHFPL3, FAM90A5, KLHL11, TAFA5, BCAM, HAO1, FRAS1, TTLL4, FAM90A13, SPP1, HOPX, H1-4,
CYP1A1, PCDH7, OR10T2, DNAAF19, MISP, DAPK1, GPT2, SYT6, USP8, AFAP1L1, ADGRV1, SPRTN, MSH4, PADI3, PLPP2, TECTA, WDR47, SUPT20H, LYSMD4, ELFN1, FGFR2, PLCXD3, RBM48, MAP3K4, GRIA2,
FAM90A8, KALRN, FHOD3, RBMX, PRDM9, FAM90A7, DLEC1, TACC2, PCDHB10, FSCB, BNC2, WNK3, FARP1, ULK1, LCA5L, LRRC69, OR2T4, ESRRG, MAB21L4, REXO1, FBXO8, ASCC3, FASN, DPYSL3, DSG4,
NTRK3, ZC3HAV1L, PRKAG3, EPHA8, MORC3, ABCA2, FCHO2, IWS1, MED12, FAT3, DDX25, MYOCD, MUSK, SEMA6D, VWA3B, FAM90A16, SCYL2, SPATA46, LAMA1, FAM90A26, TBC1D8B, APOBEC3G, EAF2, OR6K6, ARMH4,
DOP1B, MTMR3, PCDHB1, FAM90A20, HMBOX1, GRIK5, KLHL32, CLINT1, CSMD3, FLAD1, RBM11, COL24A1, ZNF679, DDX60, SMOC2, CETN1, ACTB, MEP1A, FAM90A10, PCDHB9, KCNT2, ADARB2, SFMBT2, CRACD, ARHGAP6,
POLE2, KRT13, RAB22A, DPEP2, FBN1, RNF187, CEP112, CEACAM19, SLC13A3, RDH13, FAM90A19, TTC38, AOPEP, CEP126, GPR161, EEF2, TSPEAR, FAM90A1, RALGAPA2, DOCK4, TRIM47, FREM3, OR8H3, IHO1, ZFYVE26,
TLL1, AKR1A1, ZNF444, JPH2, TGFBI, MAGI1, TMSB4X, CERS5, MKI67, ABCC1, RFC3, LRRC52, NCOA6, ARHGAP29, FGGY, BRWD1, ZNF18, TPST1, OR2A25, MYH4, ABCC4, LY75, LRMDA, LTB, CD28,
METTL14, CRYBG2, CYLC1, PRDM16, OPRM1, PHC1, OR2T29, OTOF, ZNF236, VAV1, ZIC3, NXPE4, CALD1, SIPA1L2, SLC1A1, TARDBP, ERN1, TCP11, H2AC12, MTTP, GLT1D1, TUBGCP6, TET1, STAB1, OR2T5,
FOXN1, PDZD7, PLCZ1, GPR20, FAM90A22, PABPC1, UNC13C, SPEG, SPATA31D1, CDH12, TARS1, KDR, WDR26, PCDHGA9, CCDC110, HTR4, CDKAL1, TMEM121B, ZC3H3, CAMSAP1, ESYT2, SOX17, TNFRSF21, KLC3, FLYWCH1,
DCTPP1
